Transcription factor: TFAP2D (transcription factor AP-2 delta)
Species: Homo sapiens
Database: ChEA3 tissue library, liver
Content: genes co-expressed with the factor in samples of this tissue

Co-expressed genes (300):
PRR21, RP6-166C19.22, RBM22P6, ADAM3B, OR4X2, MTCO2P7, TAAR6, CYP2C44, RP11-252O18.2, MTND1P30, OR8K2P, NF1P3, OR10H2, RP11-232D9.2, RP11-101E19.7, ZFP64P1, OR6C1, CTB-23I7.2, MTND4P31, RP3-428A13.1, OR2U1P, OR4A16, PRR30, OR52A1, AC092570.4,
MED15P1, MRPS17P3, RP11-638L3.2, MTND1P26, VN2R1P, OR4K16P, OR5F2P, HNF4GP1, RP11-349A22.3, IGHVIII-11-1, ACTR3BP6, OR4A44P, BTBD7P2, CH17-53B9.4, OR4A18P, HTR3D, CNOT4P1, AC009965.1, RP11-134L4.2, MTND5P22, RP11-552J9.14, RP4-630C24.1, RP11-226P1.1, DUTP3, HAUS8P1,
RP11-748H22.2, YPEL5P3, C1GALT1P3, ZDHHC20P2, BTF3L4P4, RP11-159H20.3, POM121L3P, ZNF859P, DPPA2P2, OR52B1P, RP11-760D2.4, AC007568.1, RP11-467I20.5, DEFB113, NEK2P2, RP11-386B13.1, RP11-359P18.1, RP11-790J24.2, RAET1M, HMGN2P26, RP11-20D14.4, TRIM64C, TLK2P1, AC114755.3, RP11-104D21.2,
ATP5MGP5, KYNUP3, RP11-536C10.2, RP11-1217F2.1, CH17-118O6.4, PRPF38AP2, RPS3AP42, RP11-488I4.2, RP11-666A1.7, OR6C71P, ART2BP, OR5AS1, SMCO4P1, AC151960.1, CTC-369M3.1, RP11-291C6.1, AC016772.4, DEFB105A, AHCYP7, LCE3C, PRMT5P1, SDCBP2P1, HMGN1P32, CTD-2314B22.2, RP1-127L4.10,
RP11-567B20.2, OR6C65, VTA1P1, LA16C-2F2.5, CTD-2613O8.1, FKBP1AP3, ELOCP24, FRG2IP, RP11-552E4.2, PPIAP17, CTC-459F4.8, ARL2BPP4, AC073310.4, HMGB1P25, RP11-101E5.2, NUTF2P4, RPL27AP8, XTBD1P2, AC068538.2, HMGB1P42, RP11-748L13.2, NIPA2P4, RP11-322A17.1, RP11-967K21.2, CTC-429C10.7,
RP11-528A10.2, SERBP1P4, LAPTM4BP2, NIPA2P2, RP5-837O21.2, RP11-1217F2.17, CTD-2345H1.1, RP11-235D19.4, RPL7P53, CTD-2132H18.5, OR2G2, OR6V1, HNRNPKP3, SERPINE4P, DEFB119, RP11-266I3.9, RP11-506K19.2, RPS3AP2, RP11-320N7.1, HSPE1P20, RP11-77G22.2, RPS4XP4, AC009518.2, CTD-2128F4.1, DEFB135,
CTD-3020H12.3, RP11-293F5.8, ACTR3BP2, ARL5AP1, BORCS8P1, IGHVIII-20-2, NRBF2P1, CHCHD4P2, RP11-486M3.2, RP11-1072N2.2, RFPL4AP7, OR51A3P, RP11-123M21.2, RP11-511B7.1, OR11H1, RP11-325M4.2, AC007204.3, MRPS15P1, RP11-366M4.6, BNIP3P35, MTND2P33, RP5-984P4.1, MTND6P13, AC105443.2, RP11-93H10.1,
TRIM64DP, HIGD1AP12, DPH3P2, AC010240.3, RP11-360K13.2, RP3-416J7.1, SNRPBP1, ZNF285BP, HPRT1P2, RP11-19P22.6, XRCC6P4, MRE11P1, RP11-45J1.1, RP11-500M8.6, AC079809.2, CST9L, RP11-275O18.1, AC073387.2, RP11-179H18.8, LA16C-60G3.7, OR1X1P, CTD-2616J11.15, RP11-457M11.6, RPS23P2, MTATP6P7,
C2orf69P2, NDUFAF4P2, AKR1B1P1, RP11-5O23.1, KIR3DL3, VN1R70P, WNT8A, CTD-2312P21.1, RP13-395E19.4, CTD-2309H9.4, RP11-15D14.2, XXBAC-BPG34I8.3, RP1-172N19.3, RP11-606P2.1, AC018693.5, RP11-4M23.7, RP11-96C23.12, UBE3AP2, RPLP0P7, RP5-1097F14.1, MTND2P18, OR5P4P, RP11-554D14.1, RP11-815I22.1, RPL7AP61,
RP11-79C23.1, MLECP1, RP11-20E23.1, AC109815.2, FARSBP1, GS1-383H3.6, DUX4L46, RPL35AP12, NMS, TIMM8BP2, KLF18, RPL34P23, RP1-274L7.3, RP11-365H23.1, RP11-702C7.2, CDK2AP2P1, RP11-14I2.2, KIF4B, HMGB3P3, HMGB3P23, RPL17P3, GTF2IP3, RP11-3D23.1, PGGT1BP2, SMCP,
RCC2P3, KRTAP4-12, MTND2P24, RPS2P1, RP11-537H15.4, RPL36P18, HMGB1P38, AC105342.1, RPL35AP19, AC005336.5, VDAC2P3, CYP2AC1P, EEF1A1P21, RP3-347M6.3, RP11-558O12.1, RP11-310H4.6, RP11-561O4.1, MTCO3P40, RP11-326E7.1, SDAD1P2, PGAM4P1, FXYD6P2, RP4-682E18.1, RP11-583F24.3, CTB-88F18.4,
RPL5P32, OR2AL1P, RPL7AP25, CTD-2643K12.1, OR10A4, AC000111.5, CUBNP2, ABITRAMP1, RPL10P14, RP5-1189B24.1, AC008280.1, PABPC1P2, CNTNAP3P5, BRD7P1, RPE65, RP11-57C19.2, RP4-792G4.3, APOBEC3AP1, RPL23AP76, RP11-131K17.1, RP3-364H10.1, IZUMO3, CTD-3018O17.6, SULT1C2P2, RP11-184C23.4
